Gene list: antimicrobial humoral response
Species: Homo sapiens
Database: Harmonizome dataset GO Biological Process Annotations 2025
Description: An immune response against microbes mediated through a body fluid. Examples of this process are seen in the antimicrobial humoral response of Drosophila melanogaster and Mus musculus. (Gene Ontology, GO_0019730)
Link: http://amigo.geneontology.org/amigo/term/GO:0019730
Set type: biological process
Association: gene-biological process associations from curated gene annotations
Measurement: association by literature curation

Genes (148):
DCD, RNASE7, IL36RN, CCL3, H2BC11, TF, CHAMP1, CXCL5, KNG1, H2BC21, DEFB118, WFDC11, DEFB103A, B2M, PGLYRP4, CCL26, SEMG1, TAC1, RARRES2, FAU, CCL20, WFDC13, CST9L, CCL18, WFDC9,
ANG, H2BC12L, PRSS3, ROMO1, S100A12, SPRR2A, DEFB4A, REG3A, PF4, LGALS3, DEFB131A, CCL4, FAM3A, NPPB, TSLP, JCHAIN, CCL13, DEFA5, SLPI, S100A7, DEFA6, PGLYRP3, POMC, CX3CL1, CCL15,
HMGN2, DEFA1, PGLYRP1, PRTN3, WFDC3, KRT6A, CTSG, WFDC2, H2BC4, DMBT1, XCL2, SEMG2, WFDC10A, HTN3, RNASE4, DEFA4, RPL30, CCL7, CXCL6, DEFB126, REG1A, RPS19, CXCL14, LEAP2, PLA2G1B,
MUC7, CCL2, CCL21, CCL3L1, CXCL3, BPIFA1, TOR2A, COLEC11, NPY, CCL27, CCL1, DEFB130A, CCL4L1, CCL16, CPAMD8, H2BC12, DEFB1, WFDC10B, CCL24, DEFB127, HAMP, HTN1, CST9, CXCL12, GNLY,
CALCA, REG3G, RNASE3, CXCL8, GAPDH, REG1B, SLC48A1, DEFA3, XCL1, PPBP, HLA-A, RPL39, CCL5, ADM, PRSS2, CCL11, CCL25, CCL19, S100A9, CXCL10, SLC11A1, CCL8, CCL23, WFDC12, PF4V1,
RNASE6, APP, BPI, HLA-E, NTS, CCL17, CCL28, LTF, CCL14, SPAG11B, GALP, LYZ, CXCL2, CXCL1, PI3, WFDC5, PLA2G6, CXCL13, CXCL11, CCL22, AZU1, CXCL9, TTF2
